Organism: Rattus norvegicus
Source: miEAA, GO Annotations indirect mature

microRNAs (3):
rno-miR-103-3p, rno-miR-107-3p, rno-miR-19b-3p

microRNA set: positive regulation of cholesterol biosynthetic process (GO:0045542)
